Organism: Homo sapiens
Source: Harmonizome dataset CCLE Cell Line Gene Mutation Profiles
Set type: cell line
Association: gene-cell line associations by mutation of gene in cell line
Measurement: gene mutation by hybrid capture sequencing

Genes (83):
RBPJ MYB STKLD1 GUCY2C RPN1 MAST4 EPHA6 FBN2 TRPS1 MAP3K14 TAOK3 RECQL4 GTSE1 ADAM17 MAPKBP1 EIF4E PDE4DIP CLTCL1 MAML3 ETV1 MAPKAPK3 SEPTIN9 MAPK14 CEP43 TCF3
MAP3K1 MECOM MAML2 AKAP12 CSF1R COL1A1 IFNB1 NR1H2 UNC13C EDN1 ADAM6 IKZF3 PIP5K1B FLI1 INSR PIK3C2G CREB3L2 PRKDC CNTN6 HNF1A VEGFC ALPK2 CDH11 PAX3 FMN2
FGFR3 AAK1 CXCL12 TRIM33 CDC42BPA TNRC6B SMURF2 NUMA1 DYRK1A KPNA5 HIF1A PTPRU KLK7 KDM6A TMEM123 NCAM1 PIP4K2A EPHA5 GRIA3 RPS6KL1 CD40 STK38 DST RASGRF1 PRDM16
ILK ACACA CARD10 ADGRG4 CRKL TP53 RPS6KA5 STK31

Gene list: REC1
